PMC10179295__F2
Homo sapiens, Harmonizome dataset PFOCR Pathway Figure Associations 2024

Paxillin participates in Wnt, integrin-FAK, and TGFB signaling pathways (Pathway Figure Optical Character Recognition, )

Study: PMC10179295
Link: https://pfocr.wikipathways.org/figures/PMC10179295__F2.html
Set type: pathway
Association: protein-pathway associations extracted from figures in published literature
Measurement: association by literature curation

Genes (7):
SMAD3, FYN, SMAD4, RHOA, SMAD2, TGFBR2, TGFBR1
